Gene list: KMS-20
Species: Homo sapiens
Database: Enrichr library DepMap CRISPR GeneDependency CellLines 2023
Set type: genes whose CRISPR knockout reduces the fitness of a cancer cell line
Resource: https://depmap.org/

Genes (580):
ABHD15, ACD, ADPRS, ADSS2, AFF4, AK2, AKIRIN1, AKR1B15, AKTIP, ALG12, ALG5, ANP32E, ANXA8L1, AP1B1, AP1M1, APH1A, APOC1, APRT, AQP10, AQP7, ARHGAP45, ARPP19, ASCL4, ATP1B3, ATP23,
ATP2C1, ATP5MC1, ATP5MK, ATXN2, ATXN2L, ATXN7, BARD1, BAZ2A, BCDIN3D, BCL2, BCOR, BICRA, BIRC6, BMF, BOLA3, BRCA2, BRD2, C11orf58, C11orf91, C17orf58, C19orf38, C1orf56, C1QTNF1, C8orf33, CAB39,
CAD, CARM1, CASC3, CBFB, CCDC117, CCDC12, CCDC51, CCDC71L, CCL3L3, CCND2, CCNL2, CD1D, CDC25A, CDC42SE1, CDCA3, CDK2AP2, CDK5RAP3, CDK6, CEACAM6, CEP43, CEPT1, CERCAM, CERS2, CHD7, CHKA,
CIMIP2A, CITED4, CLCC1, CLINT1, CLPX, CLTCL1, CNIH4, CNPY2, COG4, COMMD8, COQ2, CPAMD8, CPD, CPEB4, CPLANE2, CREBBP, CROCC, CRTAP, CS, CSKMT, CYC1, CYP11A1, CYP2A13, DCAF10, DDIT3,
DDN, DDRGK1, DERL2, DET1, DFFB, DKK1, DLST, DNAAF5, DNAJA1, DNAJC30, DNAJC7, DOCK6, DOLK, DPH2, DPM1, DPM2, DPM3, DRAP1, DUSP22, DUSP3, DUSP8, DVL1, EED, EEF1AKMT2, EHMT2,
EIF3L, EIF4E2, EIF5AL1, ELOA, EMSY, ENDOG, ENO1, ENPP7, ENSA, ENTREP3, EP300, EPC1, EPC2, EPM2AIP1, EPOP, FADD, FAF2, FAM50A, FBLIM1, FBXL12, FBXL17, FBXL6, FBXO7, FCGR2B, FDX1,
FEM1B, FGFBP3, FIS1, FKBP1A, FOXA2, FOXK1, FOXM1, FUCA1, FURIN, GATAD2A, GATC, GBA1, GCFC2, GCH1, GET4, GJA5, GLIPR1L1, GLRX3, GLS, GLTP, GMCL1, GMNN, GOLGA6B, GOLGA7, GOLGA8R,
GOT2, GPI, GPS2, GRXCR2, GTSF1, H1-2, H1-4, H2AC25, H2AC7, H2AC8, H2BC18, H3C1, H3C4, H4C1, H4C3, HCFC1R1, HDAC1, HDAC8, HECTD1, HEMK2, HERPUD1, HEXIM1, HJV, HK2, HLA-A,
HNF1B, HNRNPA0, HNRNPAB, HNRNPD, HNRNPR, HOXB7, HOXB9, HOXC13, HROB, HSBP1, HSD3B1, HSPA6, HUS1, ICE2, IFRD2, IGDCC3, IGF1R, IKBKB, IKZF1, IMPDH2, INS, INTS10, IPPK, IRF1, IRF4,
IRS1, ITM2B, ITPK1, IWS1, JPH1, JUNB, KAT2A, KATNB1, KCNQ4, KDM1A, KDM5C, KLHDC3, KLHL11, KMT2A, KMT5B, KPNA2, KRAS, KRT32, KRT33A, KRTAP10-9, KRTAP12-4, KRTAP4-3, KRTAP4-9, KRTAP5-1, KRTCAP2,
LAMTOR4, LAMTOR5, LCE3A, LDLR, LEMD3, LHX4, LIAS, LIN54, LLPH, LMNB1, LMO4, LSM12, LST1, LTAP1, LYRM2, MANF, MARCHF5, MARCHF9, MBD2, MBNL1, MCCD1, ME2, MEAF6, MED10, MED13L,
MED15, MED19, MED24, MED25, MEF2C, MEN1, METTL17, MIB1, MICOS10, MIER3, MINDY1, MIOS, MLLT10, MMEL1, MNT, MOG, MOK, MORF4L1, MPV17L2, MPZL1, MRGPRX3, MRPL16, MRPL19, MRPL46, MRPL48,
MRPL58, MRPL9, MRPS18B, MRPS26, MRPS27, MRPS28, MRPS30, MRPS31, MRPS9, MSL1, MT1G, MT1HL1, MT2A, MTA2, MTIF2, MUC20, MYBL2, MYCBP, MYG1, MYRF, MZT2A, NAA38, NAGK, NAMPT, NASP,
NBPF3, NCOA3, NCOA5, NDUFA2, NDUFA6, NDUFB4, NDUFB6, NDUFB8, NDUFS2, NECAP2, NFE2L3, NFKB2, NFRKB, NFYA, NIPBL, NISCH, NME2, NOA1, NPEPPS, NPM3, NUDT16L1, NUTM2A, OAZ1, OR4D1, OR4K1,
OR4N2, OR6C6, OR8A1, OTUD5, P3H4, PABIR1, PAGR1, PARL, PARS2, PCGF5, PDCD5, PDCD6, PDCD6IP, PDS5A, PDSS1, PEX11B, PFKP, PGP, PHF12, PIGM, PIK3CA, PIM2, POGZ, POTEH, POU2AF1,
PPA2, PPCDC, PPIAL4G, PPIH, PPP1R37, PRDM1, PRDX1, PRDX2, PRKAA1, PROCR, PRPF39, PRR14, PSMD10, PSME3, PSMF1, PSMG1, PSTK, PTK6, PTMS, PTTG1, PYURF, RAB6A, RAC3, RANBP1, RANBP3,
RASD2, RBM15, RBM5, RCC2, RELA, RELB, RERG, REV3L, REX1BD, RFWD3, RFXAP, RGP1, RICTOR, RILP, RMND5A, RNF168, ROCK1, ROPN1, RPRD1B, RRAD, RRAGA, RSRC2, SCAF1, SCARF1, SCG5,
SCYL1, SDHAF1, SDHB, SEC62, SELENOW, SEPHS2, SERHL2, SETD2, SETDB1, SFR1, SGPP1, SH3GL1, SHE, SHROOM2, SIGLEC11, SIMC1, SIRT7, SLC16A1, SLC20A1, SLC25A38, SLC2A1, SLC33A1, SLC35F2, SLC38A2, SLC3A2,
SLC4A1AP, SLC4A7, SLC5A3, SLC6A8, SMAD7, SMARCD1, SMG8, SMIM3, SMIM7, SNX18, SOWAHC, SP1, SPCS1, SPINT1, SPMAP1, SPTSSA, SRCIN1, SRD5A3, SREBF2, STIP1, STK11, STN1, STRC, STX4, SUPT20H,
SUPT7L, SUZ12, SWSAP1, TADA1, TADA2A, TADA2B, TADA3, TAF13, TAF5L, TAF6L, TAFAZZIN, TCF3, TDRD5, TEDC2, TGDS, THAP3, TIMMDC1, TLE3, TMED5, TMEM223, TMEM230, TMEM41B, TMEM97, TMX2, TOR1AIP1,
TOR1AIP2, TOR2A, TRAF4, TRIM46, TRIM9, TRMT61B, TRNAU1AP, TSC22D2, TSFM, TSPYL1, TSPYL5, TTC19, TTC7A, TUBA3C, TUBG2, TUSC2, UBA5, UBALD2, UBE2J2, UBE2K, UBE2Q1, UBE2Z, UBE4B, UBIAD1, UBL4A,
UBL7, UBR5, UCHL5, UCK2, UFM1, UHMK1, UMPS, UNC79, UQCC3, UQCR10, UQCRQ, USP17L13, USP22, UXS1, VCF2, VCPIP1, VCPKMT, VOPP1, VPS4B, VPS52, VPS53, VPS54, WAC, WARS2, WASHC2C,
WASHC3, WDR44, WHAMM, XBP1, XCL1, XIAP, XTBD1, YJEFN3, YTHDF2, ZBTB37, ZC3H13, ZDHHC5, ZEB1, ZFAT, ZFC3H1, ZFX, ZMYM4, ZMYND8, ZNF143, ZNF217, ZNF273, ZNF296, ZNF486, ZNF506, ZNF593,
ZNF638, ZNF683, ZNF792, ZNF98, ZSWIM7
